Organism: Mus musculus
Source: Gene Ontology annotations
Aspect: biological process
Evidence codes: IBA biological aspect of ancestor; IEA electronic annotation; IMP mutant phenotype; ISO sequence orthology

Genes annotated directly (4):
- Cav3 (caveolin 3): involved in, IEA; ISO
- Gja5 (gap junction protein, alpha 5): acts upstream of or within, IMP PMID:9501070
- Rangrf (RAN guanine nucleotide release factor): involved in, IBA; IEA; ISO
- Slmap (sarcolemma associated protein): involved in, IBA; ISO

Further genes annotated to more specific terms (1):
- Ank3 (ankyrin 3, epithelial)

GO term: regulation of membrane depolarization during cardiac muscle cell action potential
Any process that modulates the frequency, rate or extent of membrane depolarization during a cardiac muscle cell action potential.
Identifier: GO:1900825
Parent terms: is a regulation of membrane depolarization during action potential
Regulates: regulates membrane depolarization during cardiac muscle cell action potential
Child terms with annotated genes: negative regulation of membrane depolarization during cardiac muscle cell action potential (1); positive regulation of membrane depolarization during cardiac muscle cell action potential (2)
